negative regulation of Wnt signaling pathway involved in digestive tract morphogenesis (GO:2000057)
Homo sapiens, miEAA, GO Annotations indirect mature

microRNAs (1):
- hsa-miR-125b-5p
